AXL (AXL receptor tyrosine kinase)
Homo sapiens, KEA3, HIPPIE library

Content: binding partners from HIPPIE

Interacting proteins (34):
- ABL2 (ABL proto-oncogene 2, non-receptor tyrosine kinase)
- ADAM10 (ADAM metallopeptidase domain 10)
- ARRDC3 (arrestin domain containing 3)
- AXL (AXL receptor tyrosine kinase)
- CBL (Cbl proto-oncogene)
- EGFR (epidermal growth factor receptor)
- ELAVL1 (ELAV like RNA binding protein 1)
- ERRFI1 (ERBB receptor feedback inhibitor 1)
- FBXO25 (F-box protein 25)
- GAS6 (growth arrest specific 6)
- GRB2 (growth factor receptor bound protein 2)
- H2BC12L (H2B clustered histone 12 like)
- HSP90AA1 (heat shock protein 90 alpha family class A member 1)
- HSP90AB1 (heat shock protein 90 alpha family class B member 1)
- IL15RA (interleukin 15 receptor subunit alpha)
- IL2RG (interleukin 2 receptor subunit gamma)
- LCK (LCK proto-oncogene, Src family tyrosine kinase)
- NCK2 (NCK adaptor protein 2)
- PIK3R1 (phosphoinositide-3-kinase regulatory subunit 1)
- PIK3R2 (phosphoinositide-3-kinase regulatory subunit 2)
- PIK3R3 (phosphoinositide-3-kinase regulatory subunit 3)
- PLCG1 (phospholipase C gamma 1)
- PTPN11 (protein tyrosine phosphatase non-receptor type 11)
- RAD18 (RAD18 E3 ubiquitin protein ligase)
- RANBP9 (RAN binding protein 9)
- RNF4 (ring finger protein 4)
- SHC1 (SHC adaptor protein 1)
- SHC3 (SHC adaptor protein 3)
- SOCS1 (suppressor of cytokine signaling 1)
- SRC (SRC proto-oncogene, non-receptor tyrosine kinase)
- STUB1 (STIP1 homology and U-box containing protein 1)
- TNK2 (tyrosine kinase non receptor 2)
- TNS2 (tensin 2)
- TYRO3 (TYRO3 protein tyrosine kinase)
